MP_ABNORMAL_OTIC_VESICLE_MORPHOLOGY
Mus musculus, MSigDB 2026.2.Mm, Mammalian Phenotype Ontology

any structural anomaly of the paired sacs of invaginated ectoderm that develop into the membraneous labyrinth of the inner ear

Exact source: MP:0009806

Members (35):
- Aldh1a2 (aldehyde dehydrogenase family 1, subfamily A2)
- Alg10 (ALG10 alpha-1,2-glucosyltransferase)
- Apaf1 (apoptotic peptidase activating factor 1)
- Chd7 (chromodomain helicase DNA binding protein 7)
- Chrd (chordin)
- Csk (c-src tyrosine kinase)
- Csnk2a1 (casein kinase 2, alpha 1 polypeptide)
- Dlx5 (distal-less homeobox 5)
- Emsy (EMSY, BRCA2-interacting transcriptional repressor)
- Eya1 (EYA transcriptional coactivator and phosphatase 1)
- Fbln1 (fibulin 1)
- Fgf3 (fibroblast growth factor 3)
- Fgfr2 (fibroblast growth factor receptor 2)
- Foxc2 (forkhead box C2)
- Gata3 (GATA binding protein 3)
- Gbx2 (gastrulation brain homeobox 2)
- Gli3 (GLI-Kruppel family member GLI3)
- Grb2 (growth factor receptor bound protein 2)
- Hesx1 (homeobox gene expressed in ES cells)
- Hoxa1 (homeobox A1)
- Lmo4 (LIM domain only 4)
- Lmx1a (LIM homeobox transcription factor 1 alpha)
- Mafb (MAF bZIP transcription factor B)
- Pax3 (paired box 3)
- Pcnp (PEST proteolytic signal containing nuclear protein)
- Pigq (phosphatidylinositol glycan anchor biosynthesis, class Q)
- Ptch1 (patched 1)
- Rdh10 (retinol dehydrogenase 10 (all-trans))
- Shh (sonic hedgehog signaling molecule)
- Six1 (sine oculis-related homeobox 1)
- Tbx1 (T-box 1)
- Tbx20 (T-box 20)
- Tcof1 (treacle ribosome biogenesis factor 1)
- Uqcc3 (ubiquinol-cytochrome c reductase complex assembly factor 3)
- Vangl2 (VANGL planar cell polarity 2)
